Pathway: Histidinemia
Species: Rattus norvegicus
Database: PathWhiz, Enrichment Map gene sets
Identifier: PW000113
Note: members projected from human orthologs

Genes (14):
Aldh2, Aldh3a1, Aoc1, Carnmt1, Cndp1, Cndp2, Ftcd, Hal, Hars1, Hdc, Hnmt, Maoa, Prmt3, Uroc1
